# regulation of phosphatidylinositol biosynthetic process

Organism: Saccharomyces cerevisiae S288C
Source: Gene Ontology annotations
Aspect: biological process
Evidence codes: NAS non-traceable author statement

Any process that modulates the frequency, rate or extent of the chemical reactions and pathways resulting in the formation of phosphatidylinositol.

Genes annotated directly (5):
- FIG4 (phosphatidylinositol-3,5-bisphosphate 5-phosphatase): involved in, NAS PMID:24323921
- ATG18 (phosphoinositide binding protein ATG18): involved in, NAS PMID:24323921
- VAC7 (Vac7p): involved in, NAS PMID:24323921
- FAB1 (1-phosphatidylinositol-3-phosphate 5-kinase): involved in, NAS PMID:24323921
- VAC14 (Vac14p): involved in, NAS PMID:24323921

Complexes and other annotated entities (1):
- PAS complex: involved in, NAS PMID:24323921

Further genes annotated to more specific terms (3):
GTS1, YEL1, ARF3

Identifier: GO:0010511
Parent terms: is a regulation of phospholipid biosynthetic process
Regulates: regulates phosphatidylinositol biosynthetic process
Child terms with annotated genes: negative regulation of phosphatidylinositol biosynthetic process (1); positive regulation of phosphatidylinositol biosynthetic process (3)
